serine transport
Pseudomonas aeruginosa PAO1, Gene Ontology annotations

The directed movement of L-serine, 2-amino-3-hydroxypropanoic acid, into, out of or within a cell, or between cells, by means of some agent such as a transporter or pore.

Identifier: GO:0032329
Parent terms: is a neutral amino acid transport; is a carboxylic acid transport; is a nitrogen compound transport
Aspect: biological process
Evidence codes: IBA biological aspect of ancestor; IEA electronic annotation

Genes annotated directly (1):
- PA2042 (serine/threonine transporter SstT): involved in, IEA; IBA
